Gene set: Alzheimers Disease Homo sapiens WP2059
Species: Homo sapiens
Database: Enrichr library WikiPathways 2016
Set type: genes taking part in a curated pathway
Resource: http://www.wikipathways.org/index.php/Download_Pathways

Genes (120):
ADAM10, ADAM17, APAF1, APBB1, APH1A, APOE, APP, ATF6, ATP2A1, ATP2A2, ATP2A3, BACE1, BAD, BID, CACNA1C, CACNA1D, CACNA1F, CACNA1S, CALM1, CALM2, CALM3, CALML3, CALML5, CAPN1, CAPN2,
CASP12, CASP3, CASP7, CASP8, CASP9, CDK5, CDK5R1, CHP1, CHP2, CYCS, EIF2AK3, ERN1, FADD, FAS, GAPDH, GNAQ, GRIN1, GRIN2A, GRIN2B, GRIN2C, GRIN2D, GSK3B, HSD17B10, IDE, IL1B,
ITPR1, ITPR2, ITPR3, LPL, LRP1, MAPK1, MAPK3, MAPT, MIR101-1, MIR10A, MIR124-1, MIR124-2, MIR124-3, MIR125A, MIR125B1, MIR1285-2, MIR129-1, MIR1307, MIR132, MIR134, MIR135A1, MIR135A2, MIR138-1, MIR139, MIR181A1,
MIR181A2, MIR181B1, MIR181B2, MIR181D, MIR182, MIR184, MIR199B, MIR21, MIR218-1, MIR218-2, MIR219A2, MIR219B, MIR29B1, MIR3176, MIR326, MIR329-2, MIR33B, MIR431, MIR671, MIR708, MIR769, MIR9-2, MIR9-3, MIR95, MME,
NAE1, NCSTN, NOS1, PLCB1, PLCB2, PLCB3, PLCB4, PPP3CA, PPP3CB, PPP3CC, PPP3R1, PPP3R2, PSEN1, PSEN2, PSENEN, RYR3, SNCA, TNF, TNFRSF1A, TP53
